# Intestinal Cancer

Organism: Homo sapiens
Source: DisGeNET, curated associations
Class: Neoplastic Process

Associated genes (12):
- APC (APC regulator of Wnt signaling pathway): score 0.35; CTD; 6 papers
- CTNNB1 (catenin beta 1): score 0.33; CTD; 1 papers
- BAX (BCL2 associated X, apoptosis regulator): score 0.31; CTD; 1 papers
- CDKN1A (cyclin dependent kinase inhibitor 1A): score 0.31; CTD; 2 papers
- BCL2 (BCL2 apoptosis regulator): score 0.30; CTD; 1 papers
- CDKN1B (cyclin dependent kinase inhibitor 1B): score 0.30; CTD; 1 papers
- KCNQ1 (potassium voltage-gated channel subfamily Q member 1): score 0.30; CTD; 1 papers
- MUC2 (mucin 2, oligomeric mucus/gel-forming): score 0.30; CTD; 1 papers
- PRKCA (protein kinase C alpha): score 0.30; CTD; 1 papers
- PRKCD (protein kinase C delta): score 0.30; CTD; 1 papers
- XPA (XPA, DNA damage recognition and repair factor): score 0.30; CTD; 1 papers
- NR1H4 (nuclear receptor subfamily 1 group H member 4): score 0.30; CTD; 1 papers

UMLS: C0346627
